Gene set: MP_ABNORMAL_RETINA_ROD_CELL_MORPHOLOGY
Species: Mus musculus
Database: MSigDB 2026.2.Mm, Mammalian Phenotype Ontology
Description: any structural anomaly of one of the photoreceptor cell types of the vertebrate retina, in which the photopigment is in stacks of membranous disks separate from the outer cell membrane; rods are more sensitive to light than cones, but rod mediated vision has less spatial and temporal resolution than cone vision
Exact source: MP:0001005

Members (79):
Lztfl1, Epg5, Erc2, Rpgr, Fam151b, Agtpbp1, Ubb, Sag, Bsn, Asrgl1, Kcnv2, Elovl4, Ccdc66, Prcd, Ptpn6, Cacna1f, Prph2, Mertk, Lpcat1, Fmr1, Cerkl, Tlr4, Stra6, Sdccag8, Mitf,
Rho, Myo7a, Pde6d, Pde6b, Pank2, Crx, Pex1, Fos, Rd3, Rp1l1, Cyp4v3, Bsg, Slc24a1, Lamb2, Ctnna1, Nrl, Rp1, Ntrk2, Cln8, Gja10, Spata7, Atoh7, Rpe65, Gnat1, Atxn7,
Gnb3, Lrat, Iqcb1, Msi1, Gngt1, Mapk8, Rdh12, Cep290, Reep6, Cnga1, Cabp4, C1qtnf5, Sema4a, Egflam, Cngb1, Mef2d, Bbs2, Epor, Tmem138, Rtbdn, Rorb, Rom1, Grk1, Chd7, Prom1,
Mfsd2a, Samd7, Aipl1, Impg2
